Organism: Rattus norvegicus
Source: Gene Ontology annotations
Aspect: biological process
Evidence codes: ISO sequence orthology

Genes annotated directly (1):
- Foxc1 (forkhead box C1): involved in, ISO

GO term: positive regulation of hematopoietic stem cell differentiation
Any process that activates or increases the frequency, rate or extent of hematopoietic stem cell differentiation.
Identifier: GO:1902038
Synonyms: positive regulation of haematopoietic stem cell differentiation; positive regulation of haemopoietic stem cell differentiation; positive regulation of hemopoietic stem cell differentiation; up regulation of haematopoietic stem cell differentiation; up regulation of haemopoietic stem cell differentiation; up regulation of hematopoietic stem cell differentiation
Parent terms: is a positive regulation of hematopoietic progenitor cell differentiation; is a regulation of hematopoietic stem cell differentiation; is a positive regulation of stem cell differentiation
Regulates: positively regulates hematopoietic stem cell differentiation
